positive regulation of Rho protein signal transduction
Canis lupus familiaris, Gene Ontology annotations

Any process that activates or increases the frequency, rate or extent of Rho protein signal transduction.

Identifier: GO:0035025
Synonyms: up regulation of Rho protein signal transduction; up-regulation of Rho protein signal transduction; upregulation of Rho protein signal transduction
Parent terms: is a regulation of Rho protein signal transduction; is a positive regulation of small GTPase mediated signal transduction
Regulates: positively regulates Rho protein signal transduction
Aspect: biological process
Evidence codes: IBA biological aspect of ancestor; IEA electronic annotation

Genes annotated directly (3):
- F2RL1 (F2R like trypsin receptor 1): involved in, IBA; IEA
- ABRA (actin binding Rho activating protein): involved in, IEA; IBA
- NET1 (neuroepithelial cell transforming 1): involved in, IBA; IEA

Genes annotated directly: involved in, IEA (26):
- GPR18 (G protein-coupled receptor 18)
- PLXNB1 (plexin B1)
- GPR17 (G protein-coupled receptor 17)
- APOA1 (apolipoprotein A1)
- MCF2L (MCF.2 cell line derived transforming sequence like)
- ITSN2 (intersectin 2)
- GPR35 (G protein-coupled receptor 35)
- P2RY8 (P2Y receptor family member 8)
- F2RL2 (coagulation factor II thrombin receptor like 2)
- ARHGEF5 (Rho guanine nucleotide exchange factor 5)
- GPR4 (G protein-coupled receptor 4)
- GPR20 (G protein-coupled receptor 20)
- LOC119867035 (intersectin-1-like)
- LOC119865171 (lysophosphatidic acid receptor 6)
- A0A8I3PJH7
- F2R (coagulation factor II thrombin receptor)
- LPAR6 (lysophosphatidic acid receptor 6)
- GPR55 (G protein-coupled receptor 55)
- ARHGEF3 (Rho guanine nucleotide exchange factor 3)
- LPAR4 (lysophosphatidic acid receptor 4)
- GPR174 (G protein-coupled receptor 174)
- ARHGEF15 (Rho guanine nucleotide exchange factor 15)
- F2RL3 (F2R like thrombin or trypsin receptor 3)
- FERMT2 (FERM domain containing kindlin 2)
- P2RY10 (P2Y receptor family member 10)
- RTN4R (reticulon 4 receptor)
